Organism: Homo sapiens
Source: Harmonizome dataset PFOCR Pathway Figure Associations 2024
Set type: pathway
Association: protein-pathway associations extracted from figures in published literature
Measurement: association by literature curation

Genes (7):
ARG1, KIF9, KLF9, PTGS2, SIN3A, STAT3, UCP1

Set: PMC10853261__F8
Proposed model of GC-induced adiposity (Pathway Figure Optical Character Recognition, )
Study: PMC10853261
Link: https://pfocr.wikipathways.org/figures/PMC10853261__F8.html
